Organism: Candida tropicalis MYA-3404
Source: Gene Ontology annotations
Aspect: biological process
Evidence codes: IEA electronic annotation

Genes annotated directly: acts upstream of or within, IEA (8):
VPH2 VMA2 VMA7 TFP1 FAB1 PEP12 VPH1 CUP5

GO term: vacuolar acidification
Any process that reduces the pH of the vacuole, corresponding to an increase in hydrogen ion concentration.
Identifier: GO:0007035
Parent terms: is a intracellular pH reduction
